cellular response to cycloheximide
Homo sapiens, miEAA, miRPathDB GO Biological process mature

microRNAs (2):
hsa-miR-34a-5p, hsa-miR-92a-3p
